ZNF382 (zinc finger protein 382)
Homo sapiens, ChEA3 tissue library, breast

Content: genes co-expressed with the factor in samples of this tissue

Co-expressed genes (300):
ZNF529, RRN3P1, SEC14L3, ZNF101, RP11-381O7.3, PINLYP, RINL, GABRG3, FLVCR1, CFAP299, RPH3A, ZMYM6, CALN1, C12orf56, ZNF44, RP11-552E4.3, POLN, AMER2, RP11-126O22.6, MTND1P10, FAM163A, ZNF548, TBC1D29P, MTND4P30, LAMTOR3P2,
OR2A14, GYPE, AGGF1P7, AGGF1P8, RP11-368M16.8, NXT1P1, OR7D2, ARL4AP1, OR4C9P, RNASE11, RP11-79J24.1, RP11-655B23.1, MTND2P3, SUCLG2P2, RP11-756D7.1, RP11-1324A7.2, RP11-444B24.2, RP11-667K14.8, RPL5P19, RP11-281O15.5, RPS27AP14, PMS2P11, CTD-2521M24.4, ZNF663P, ATP1B3P1,
RP11-262M14.2, FAUP2, TRAV8-3, GPR75, AC105443.2, HSFY1, FAM27D1, DEFB108B, RBMXL1, CTD-3222D19.2, HSP90AA5P, CTD-3214H19.12, RP11-271K11.1, RBMXP1, SYT5, ZNF233, RP11-126O22.8, LSM3P4, OR2A25, PPP6R2P1, RP1-15D7.1, VAX1, IGHV3-35, FAM131A, NOL9,
AC129778.2, TOX4P1, RP11-382D8.3, ACTBP12, USP11, AGGF1P5, RP11-74M13.5, UBE2Q2P2, OR4A49P, PLEKHA3P1, CCR4, AGGF1P4, PTGES3L, SLC9A4, RP11-129H15.4, RP11-34P1.1, PSMD11, LRRIQ1, TCF23, SACK1C, PSMA6P1, BMS1P17, KRT8P17, CARMIL3, DDX50P1,
CTD-2014N11.1, CYP3A43, PABPC1P11, GFRAL, COPS7B, TEX13A, PECR, THOC5, RIMS1, SETD1A, ZNF445, BTBD6P1, VSTM4, RBM48, SUPT20HL2, FBXW4P1, ZNF99, AC083899.1, ARHGDIG, RP11-113C12.4, LRRC2, LILRA2, PRKD2, EBLN2, FAUP1,
MAP3K15, FDXACB1, CEP41, XRRA1, GGNBP1, BNIP3P28, KCNV1, GDPD4, PRMT1P1, ZNF568, ABCB9, CHRM5, KDM2B, HLA-T, SLC51A, SYCP2L, RP11-15G8.1, ZNF17, AC131097.4, RP11-213G2.5, PIGL, CA5A, RP11-182N22.7, RP11-23E10.4, OR2A12,
RP11-762H8.2, SAG, RPL7P56, CH17-60O17.11, IGHVII-44-2D, SNX29P2, OAZ3, RPGRIP1L, SMIM21, SLC25A34, RP11-798G7.4, HSP90AB7P, AC002400.1, RP11-33O4.2, CATSPERG, ACTG1P9, ZNF383, ZNF850, APBA2, MTCO1P25, C20orf144, NXT1, TYW5, ZNF430, RASGRP3,
KRTAP9-6, S1PR4, DHODH, PSAT1P2, NANOGNB, NBPF17P, RPS6KA5, PRAM1, WDR93, ZNF556, RGS13, NOS2P3, AKAP6, ODAD1, CTD-3105H18.14, ATP1A4, MANSC1, CDK5RAP1, CRIPTO3, CHRNA7, CYB561A3, SULT1C5P, ZNF347, IGHVII-28-2, PHLPP1,
OTOA, DRAXIN, RP11-307A17.2, ZNF8, CASP16P, CHST12, ZKSCAN3, FGF13, FNTB, NFATC3, ZNF793, ZNF283, HAVCR1, LPO, TRIM60, TRAV9-2, SLC36A2, RP11-58E21.1, CFAP107, C2orf80, CCNB3P1, AC016734.2, SCLY, ZNF724, ZNF829,
ZNF716, IDO2, ZNF506, RP11-266I3.1, RP11-162O14.1, RP11-162O14.2, CYP17A1, CFL1P1, TSPYL3, MCF2L2, RP11-346I3.2, SLC5A7, PCDHGA6, C2CD3, RP11-468E2.4, RP11-718B12.1, ZNF665, SERPINA10, C2orf81, LRP2BP, MTCO3P21, FCRL2, PIGP, USP16, SMAD2,
DAPK2, ZNF674, NPFFR1, DUS3L, RP11-10O17.1, TPT1P3, RP11-383G6.4, AC096582.9, MTO1, LURAP1, LRRC19, HIGD2B, ACADL, C2orf92, USP9YP21, C5AR2, TLCD3B, GALR1, RP11-380N8.6, ZNF774, MORN3, PRND, CTC-484M2.1, TMEM266, ZNF284,
RP11-548H18.2, NANOG, MAPKAPK5, PACRGL, ZNF891, RP11-111M22.2, CYB5R5, LRRC57, SIGLEC8, LRRC49, XYLB, MPLKIP, ZNF713, FLT3LG, ZNF519, LRRC74BNL, RP11-515E23.1, SPMIP8, POMZP3, DACT3, KCNJ14, RNF125, SLC6A20, RP11-253E3.1, SMIM31
